Organism: Homo sapiens
Source: Probes & Drugs

Targets (5):
- FBXO3 (F-box protein 3): biochemical pActivity 4.45
- KMT2A (lysine methyltransferase 2A): biochemical pActivity 4.95
- MAPT (microtubule associated protein tau): biochemical pActivity 5.95
- MEN1 (menin 1): biochemical pActivity 4.95
- TP53 (tumor protein p53): biochemical pActivity 5.5

Compound: PD226689
